PRDM14 21183938 ChIP-Seq MESCs Mouse
Mus musculus, Enrichr library ChEA 2022

Study: PMID:21183938
Set type: target genes near binding peaks of a transcription factor in ChIP experiments
Resource: https://maayanlab.cloud/chea3/

Genes (1520):
Chd7, Ccdc62, Tacc2, Pten, Grsf1, Tulp2, Nudt4, Zfc3h1, Aifm1, Cd9, Slc35f3, Limk1, Rab12, Cacna2d1, Rbm25, Onecut3, Glod5, Trh, Ybx1, Ahdc1, Itpkc, Bbs9, Creb3l3, Usp28, Mapk1ip1l,
Abhd11, Scmh1, Wnt9a, Pou2f3, Galnt2, Kcnc2, Kit, Lctl, Stard13, Cyld, Zbtb12, Aff1, Atp11c, Cspg5, Dnmt3b, Traf1, Mdfic, Gart, Tagln2, Golga4, Reep3, Klf6, Slc25a5, Cdca7l, Bmp7,
Man2a1, Gpr37l1, Fxyd6, Ap3s2, Ncald, Dact2, Osr2, Rin1, Gadd45a, Ryr1, Serp2, Zfand5, Pkp4, Ccdc141, Klf4, Calm1, Ccdc59, Mrpl51, Alpk3, Sms, Atg9a, Npepps, Slain2, Rnf220, Frmpd1,
Wdfy3, Tmem212, Nudcd3, Zbtb43, Hecw1, Ino80c, Pgpep1, Gna13, Mageb16, Map3k7, Ripk2, Gjb4, Strn, Dlgap3, Npepl1, Porcn, Mtnr1a, Pax5, Ift81, Rps3a1, Wnt5b, Kcnk16, Nyx, Got2, Lgi1,
Tm9sf4, Ctsd, E4f1, Chmp2b, Ggta1, Top2b, Etv4, Mphosph6, Smpd3, Ercc4, Kdr, B4galt5, Socs2, Psma8, B4galnt3, Utrn, Ppp2r2a, Slc38a2, Ccnd1, Foxn2, Shq1, Klhl8, Ston1, Tmem208, Dennd2a,
Pphln1, Sirt5, Pde8a, Abr, Vps41, Arrdc5, Tmbim1, Nfat5, Hhla1, Crtac1, Dnajc6, Pard3, Rel, Gpx8, Notch1, Prickle2, Tmc5, Ccdc69, Glud1, Tmem45b, Tns3, Oxr1, Rasgrp2, Ppp1r9a, Rhou,
Gng7, Macf1, Asxl1, Ndrg2, Grb10, Luzp1, Vegfa, Tnip3, Arhgef11, Cyp26b1, Trip4, Slc12a7, Ddx52, Pura, Actb, Rock2, Stx11, Klhl36, Ubxn10, Dnmt3a, Cnot2, Dapp1, Casq1, Plaur, Id3,
Foxk1, Ccne1, Eif4e2, Slc28a3, Eomes, Adprh, Lrfn1, Pcbp1, Gprc5b, Isg15, Bpnt1, Pnrc2, Commd3, Slc9a9, Terf2ip, Dpep3, Cep68, Klf13, Ankmy2, Fbxo44, Nps, Whrn, Rps13, Herc4, Frmd5,
Nfib, Ncoa7, Fgfr4, Pepf, Igf2bp1, Cd47, Lyrm2, Dysf, Hunk, Tm6sf1, Gtsf1, Usp5, Mpnd, Enc1, Cenpv, Tmem200a, Trim6, Ints7, Tubb3, Dlgap4, Ifnar2, Crat, Prep, Snai1, Etv5,
Foxn3, Slc26a11, Zscan2, Pdcd6ip, Rad54b, Barx2, Tdrd3, Snx14, Tifab, Ttll3, Boc, Xrcc4, Lif, Lifr, Neurog3, Rhof, Rps6ka5, Mad2l1, Tomm20, Slc23a2, Cyb5r1, Pank3, Chst7, Cdc50b, Ccdc28a, Id4,
Slc6a6, Klhl15, Gata4, Plxdc1, Atl2, Snx16, Sipa1l2, Galnt9, Siglec1, Nppc, Vti1a, Gtf3a, Sema4d, Lrig1, Hhipl1, Sox4, Aacs, Arhgap8, Rnf19a, Stx2, Scgb1c1, Banp, Abhd5, C1ql4, Pou1f1,
Ogt, Rplp0, Ifnar1, Psmd12, Sesn3, Irf8, Pitpnm2, Rarres1, Pdgfa, Rufy4, Vps37d, Hook3, Irx5, Rara, Foxp4, Ido1, Usp1, Tjp2, Atf7ip2, Depdc1b, Il6st, Cep55, Ubl3, Dlc1, Hs3st3b1,
Cdh10, Dab2ip, Sash1, Mlana, Mdfi, Vsig10, Pax1, Akap7, Kcnj16, Pou5f1, Ywhaz, Sik1, Upk3b, Gsr, Grhl3, Notch3, Clvs2, Ssr2, Nptx2, Rbm15, Ubxn7, Psen2, Gabrg3, Bbs1, Timp1,
Col14a1, Zmiz1, Kcns3, Dock9, Adamts9, Cpe, Dip2c, Casq2, Stmn1, Ipo5, Slc35f2, Ston2, Anapc10, Csrp1, Lemd1, Magea10, Rps14, Pmp22, Arid1a, Plcg2, Foxi3, Ankrd6, Slc16a7, Klf10, Nedd4l,
Sdk1, Sash3, Fzd7, Srp9, Usp2, Eif2d, Dhrs7, Tmod2, Syt2, Rybp, Lrrc9, Prx, Mrps12, Krt14, Xrn2, Tipin, Frem2, Slc1a4, Zmat4, Sulf2, Rreb1, Prdm1, Pla2g4d, Elk1, Elk3, Glul,
Sox9, Npr1, Irx3, Bend3, Inpp4b, Slc5a1, Rnf44, Pacrg, Has3, Oxgr1, Vcan, Slc35e4, Pstpip1, Zdhhc18, Rnf216, Kank4, Gnpnat1, Gpr162, Exoc6, Tmem120b, Usp26, Snx24, Cpz, Ube2o, Chrm4,
Ugcg, Timm22, Sdc4, Myo10, Med12l, Cbx7, Plcxd1, Ube2q1, Eef2k, Ccdc54, Tmem132c, Spry2, Ptpn3, Igfbp3, Fndc7, Shroom3, Pcmt1, Fubp3, Rragc, Ncf2, Plekhg2, Peg10, Tcp11, Ntn4, Ints3,
Gnat3, Rab6b, Cacna1b, Lrpprc, Rassf3, Cpne2, Arid1b, Mthfd1l, Amotl2, St3gal4, Shb, Cdx4, Irgq, Chmp1b, Rac2, Nova2, Syt3, Brd1, Fxn, Eif3k, Cox10, Parvg, Bdnf, Arl15, Foxh1,
Ncaph, Nup155, Nipsnap3b, St13, Engase, Parvb, Rabggta, Hk2, Gfi1b, Gata1, Slc25a36, Prr7, Sbk1, Svil, Myc, Itga5, Anapc16, Tet2, Klk10, Pik3ip1, Upp1, Dapk2, Hspb1, Anxa11, Ndufa10,
S100a14, Wac, Gfod1, Nipa2, Ssh1, Nars2, Dusp12, Meis2, Pltp, Evx1, Cpsf4l, Adora1, Dnmt3l, Sik3, Intu, Arl4c, Cmas, Slc25a14, Mtr, Pml, Cds1, Hnrnpr, Megf11, Otud7b, Max,
Tesc, Rpa1, Fat1, Bbs5, Hscb, Klhl21, Jak3, Fgd2, Bcar3, Ly86, Rnaseh2a, Agpat3, Hdac8, Cdkn2aip, Fadd, Abhd2, Tmem163, Hps3, Camk2n1, Slc9a5, Cand2, Ccnyl1, Six2, Rps21, Il25,
Ergic1, Plekha5, Chic2, Fn1, Ireb2, Syt5, Galc, Rps6ka1, Mtmr3, Slc25a17, Rptor, Polr2j, Adam18, Ogdhl, Dbx1, Tra2b, Ube2g2, Tshz2, Tead4, Sulf1, Katnal1, Nsun7, Rai14, Det1, Tcf25,
Eed, Pir, Zdbf2, Ppp1r14a, Ric8b, Arrdc3, Habp2, Midn, Csrp2, Ppp6c, Pdcd7, Chac2, Abcg1, Cep78, Dlg3, Dnajb1, Dcun1d3, Tgif1, Camk1d, Chordc1, Cdc42ep3, Aqp2, Armc1, Gsx2, Erich1,
Anxa5, Snurf, Spp1, Bhlha15, Ccdc40, Mapkap1, Gpbp1, Uhrf1, Reep1, Insl3, Ccdc138, Aox1, Adam19, Dleu7, Khdrbs1, Arrb1, Bicc1, Smagp, Nav2, Pex13, Srebf2, Mtm1, Phc3, Nfkb2, Tspo2,
Magi1, Cyb5b, Nacc2, Dtx2, Sp3, Cand1, Frmd4b, Fam174b, Lmcd1, Crip1, Ak7, Lonrf2, Fis1, Tom1, Gnai2, Matn2, Sgk1, Rpl39l, Dnajc25, Irx2, Zbtb7b, Ube2d2a, Eif4g3, Mta3, Wasf2,
Fem1b, Mrpl12, Tpra1, Hexim1, Tnp1, Slc30a2, Aldh1a2, Abca4, Eya3, Sox13, Tnfrsf21, St6galnac6, Ythdf2, Hoxa1, Psors1c2, Smad6, Gins2, Opa1, Ywhaq, Rab3c, Msgn1, Pcif1, Rdh14, Syt13, Eef1a2,
Myadml2, Gpr158, Pcdh10, Las1l, Wnt8a, Nsun5, Tcta, Pdk1, Rcc2, Skap2, Tbx3, Pdcl2, Myo18a, Dmrta2, Psmf1, Ppp1r9b, Ier2, Opa3, Ndn, Agtrap, Lrguk, Acvr1b, Atp6v0a1, Sltm, Fgf21,
Ptp4a3, Lgals8, Myb, Foxo1, Atg7, Nmur1, Pik3c2b, Shank3, Rundc3a, Ust, Slc10a7, Rfng, Jazf1, Nfe2l3, Dcbld1, Cldn4, Kcng4, Spint1, Nkiras2, Spire2, Gulp1, Chst8, Fam117a, Arhgap32, Fermt2,
Cxxc5, Ntrk3, Stmn2, Galr1, Pcdh7, Mmp20, Slc37a1, Nfe2, Tulp3, Ass1, Nt5e, Sh3pxd2a, Pik3r5, Nos1, Klf9, Trim62, Btd, Pcdhga12, Morc1, Zcchc13, Src, Ndufv3, Trpc4ap, Btn2a2, Plrg1,
Clnk, Ctnnd1, Plcd3, Apold1, Uba1, Cdk15, Eri3, Rnf24, Fundc1, Xpnpep1, Parp16, Faah, Atp6ap2, Kdm3a, Hes1, Hspb3, Myzap, Tmsb10, Dusp6, Apoh, Nhsl1, Smarcc2, Rai1, Pecam1, Socs3,
Qrsl1, Nfkbib, Zp3, Fam111a, Fgfr2, Tbca, Arid3a, Ubxn11, Tmem131, Spred2, Tatdn2, Inca1, Mbip, Ucp3, Tle4, Pecr, Slc2a3, Rpn2, Eif1, Aasdhppt, Pcbd1, Sec14l1, Cox4i1, Zbtb1, Nhsl2,
Pip5k1c, Capza1, Pcyt1b, Lrpap1, Siral2, Cdk6, Lpp, Sntb2, Muc1, Nle1, Amph, Ptgr2, Tob1, Mylip, Dok5, Gne, Tmco6, Plekhf2, Abcc4, Gpd2, Naf1, Gfpt2, Fam43b, Sparcl1, Nudt3,
Kras, Srl, Cfdp1, Zbtb7c, Lama1, Hkdc1, Slc22a12, Amacr, Abra, Ablim3, Cdc20, En1, Dhx40, Rbpms, Cdc42ep4, Mdga1, Gab1, Ctbp2, Eif4a3, Crp, Taf8, Ngfr, Zfp36l1, Asb17, Bcas1,
Mgat5b, Fam199x, Bub1b, Ckap4, Mllt6, Timp3, Prune2, Slc25a1, Vstm2l, Ajap1, Creb1, Hspb8, Lypd6b, Pcbp3, Sema4f, Bnc2, Ildr1, Mrps33, Flot1, Ncoa2, Dhx35, Loxl4, Lats2, Stk40, Klf3,
Pprc1, Mphosph9, Aldh2, Rps19, Mycn, Cul3, Tubb2b, Efr3a, Etaa1, Bcor, Ttbk1, Ddr1, Kcmf1, Osbpl11, Atp6v1c1, Hrh2, Cga, Tcea3, Rarg, Rbp7, Hic2, Vill, Rin3, Ptov1, Itsn1,
Elfn1, Olfml2a, Scamp5, Zxdc, Slc30a1, Dpys, Med13l, Fgf6, Klf2, Fbxo36, Fam53a, Trmt1, Nt5m, Krcc1, Macrod1, Cd2, Dsp, Ebf4, Itga6, Gpr4, Eno2, Lrrc28, Rdh10, Galntl6, Gjd3,
Rapgef1, Harbi1, Ptprf, Tpd52, Ddit4, Capns1, Dnajc14, Dnase1, Mark4, Chd2, Haao, Tjp1, Ebf1, Pum1, Shc1, Tead1, Msx2, Tmed10, Spin1, Arhgap23, Sox1, Gpc3, St8sia2, Ccnjl, Ppp2r5d,
Ninl, Toe1, Frk, Atp2b4, Ccdc160, Lbr, Rpl14, Fbxo15, Rrp1, Nfxl1, Akap8, Glrx5, Trerf1, Rab5a, Wif1, Dgkg, Ggt6, Nkx6-1, Ppp1r1a, Foxp1, Kif11, Dnmbp, Pawr, Gsc, Igsf21,
Llgl2, Trappc3, Rax, Bambi, Slco2a1, Akap1, Cry2, Ramp2, Mgmt, Pomp, Ehmt2, Frs3, Jun, Smarcad1, Pim1, C2cd2l, Shf, Slc44a1, Sack1b, Bloc1s3, Glis3, Pias1, Pls3, Mctp2, Txn2,
Psd2, Dnajc18, Fitm2, Tmem39a, Nmnat2, Ttyh1, Lmo1, Ube4b, Kcnj2, Zmym3, Insc, Bst1, Dkk3, Kif5b, Erap1, Tmem79, Gramd1a, Bmp4, Btrc, Stag2, Diras2, Ggnbp2, Capn3, Ikzf4, Prickle1,
Rpl38, Srrm3, Sparc, Spred1, Nav1, Etnk1, Hdgfl1, Gtf2ird1, Ptch1, Ypel2, Ap4s1, Lrrn3, Med12, Casz1, Bcl9l, Csnk1e, Med14, Lamc2, Inf2, Slc1a5, Csgalnact1, Sh3bp4, Rps4x, Zic3, Gadl1,
Vangl1, Hsd17b3, Bcl3, Mrps27, Gtse1, Pmaip1, Larp4, Lekr1, Tmed1, Adnp2, Sall4, Rhpn2, Fancl, Lta4h, Mc1r, Atp1b1, Fgfbp1, Myo1e, Nrp2, Npm1, Fscn1, Tlr5, Herc1, Acss2, Psme4,
Hgf, Gpr39, Ndufa8, Angptl1, Gprc5a, Snx10, Slc4a3, Ldlrap1, Fnbp1, Vwf, Stk10, Cdk17, Clmn, Ctcfl, S1pr1, Crmp1, Ankrd35, Cubn, Tmeff2, Capn7, Uck2, Neu1, Pafah1b1, Myh10, Larp4b,
Fli1, Arhgap33, Wwc1, Tnni1, Zcchc10, Eya2, Abcb8, Unc5cl, Uqcrb, Svep1, Lenep, Mlec, Tjap1, Rpl39, Ptgs1, Grik2, Sez6, Pax8, Nodal, Pmpcb, Ctdspl, Hus1b, Dctd, Mmp9, Hus1,
Fmr1nb, Smyd3, Hspg2, Mapk13, Usp9x, Elf4, Grxcr2, Fgd1, Phf12, Cidea, Opn1mw, Senp2, Inpp4a, Cbfa2t2, Paqr5, Arhgap36, Prpf18, Tapt1, Fam110a, Nxn, Dclk2, Rfxap, Pglyrp1, Eps8, Lmtk2,
Mbp, Sema4b, Lrrc2, Aebp2, Ext1, Adar, Pdpn, Ttc29, Bcam, Igfbp2, Mrpl52, Stk32c, Kif9, Dhx58, Nags, Arl6ip5, Ttll11, Clasp1, Hyal1, Jup, Pim3, Bnip1, Gpr85, Jmjd1c, Acp5,
Cdc14b, Ptms, Oplah, Tuba1c, Arhgef2, Fchsd2, Smarcd1, Zc3h12a, Phox2b, Moap1, Tmem177, Sgms1, Sirpa, Mical1, Mtor, Zbtb45, Commd7, Gna14, Tmprss5, Fbxo27, Kcnj12, Myh13, Rchy1, Stat6, Inhbb,
Cpne5, Ncoa3, Hltf, Eif4e1b, Ip6k2, Rlim, Flrt3, Ncor1, Ly96, Aqp11, Lbx1, Gdi2, Gabpb2, Mkln1, Nfatc3, Sdcbp2, Unc5b, Pja1, Atp8a2, Mast4, Hoxb1, Dact1, Epha4, Prkar2a, Tbx2,
Nfu1, Trim2, Spg7, Gnb4, Map3k2, Six3, Exd1, Dctn2, Hoxb13, Nfatc4, Podxl, Hck, Cpsf6, Drd3, Itpkb, Phlda1, Lcor, Nog, Tsc22d1, Foxa2, B3gnt7, Slc16a9, Laptm5, Glrx3, Gan,
Sertad2, Insig2, Ppp1cc, Nol9, Lmx1b, Nckap5, Setdb1, Flywch2, Slc20a2, Tmem87b, Ipo8, Ankrd50, Akr1d1, Hcn4, Vdac1, Wdr7, Akap12, Prtg, Ran, Chd6, Uso1, Dyrk3, Tcof1, Cic, Dusp16,
Tbc1d13, Lrriq4, Foxd3, Blnk, Tcf12, Cdk19, Mgat5, Kcnd2, Slc7a5, Clint1, Txnrd1, Epas1, Cbx1, Rab4a, Smad7, Sgca, Ndrg4, Mif, Stard8, Oprd1, Sox11, Ppard, Tspan14, Pelo, Rbbp7,
Lrrc36, Barhl1, Cdkn1b, Rpn1, Kcnt2, Csmd3, Pak4, Wwc2, Sbsn, Prdm16, Arhgap21, Cyth1, Alpl, Tnfrsf13c, Edn2, Cdca7, Hdac3, Ror2, Prdm14, Hbp1, Lcp2, Rassf1, Cdk5rap2, Pdgfrb, Rragd,
Fam43a, Neto2, Col8a1, Nsf, Ccnc, Dmtn, Bms1, Igf2bp2, Fgr, Trim25, Sufu, Abcc12, Wscd1, Tspan33, Calm2, Pafah1b3, Aldh18a1, Ears2, Fabp3, Dcaf12, F13b, Asap2, Eea1, Aldh3a2, Hmgb3,
Tcf7l2, Sfi1, Hdgf, Epha2, Nos1ap, Rnd2, Anks4b, Rbpms2, Ldha, Nr5a2, Adora3, Sorbs1, Lin28a, Rabif, Zfhx3, Ntn1, F2rl1, Scel, Pdgfra, Cacng6, Polr3g, Pcmtd1, Fbxl18, Lef1, Foxo3,
Nsd1, Stk17b, Ifitm1, Zbtb8b, Znrf4, Nmu, Eml1, Slc26a5, Cd109, Nono, Itfg2, Cbfa2t3, Xbp1, Slc26a9, P2ry1, Chd9, Asb4, Zfp64, Dctn6, Trak1, Tle2, Ankrd2, Rapgef4, Fnip2, Spock1,
Rbm28, Kcns2, Hells, Cdh1, Arid5b, Jakmip1, Homez, Sall1, Arrdc1, Col13a1, Rbbp8, Brd2, Pcyox1l, Npl, Sfrp2, Cxcr3, Sema5b, Pms1, Hspa8, Mkrn1, Ptpdc1, Lactb2, Nlgn1, Klf5, Tnfaip2,
Tmem64, Dlg1, Gstm1, Cltb, Hmgcr, Auts2, Nfkb1, Tbc1d1, Stra6, Pmfbp1, P2ry6, Fgfr1, Tulp1, Kcnj8, Trim44, Isg20, Cops8, Rab3gap2, Tmem220, Klf7, Spesp1, Sertad1, Zc3h10, Vac14, Tdrd5,
Ktn1, Hsd17b13, Bcas2, Klhl5, Tmsb4x, Bst2, Sod2, Tnk2, Gli2, Adamtsl4, Lrp1b, C2cd4b, Rab3gap1, Il34, Fank1, Ina, Prrx1, Pepd, Trib2, Cdc123, Tac4, Pax6, Jarid2, Col18a1, Myof,
Taf5l, Xkr5, Ptpn13, Rgma, Srgn, Ctla4, Mrps23, Cds2, Utf1, Eln, Nfe2l2, Anxa2, Apod, Arl3, Get4, Ldhd, Clic5, Prr5l, Sost, Ptp4a2, Lyg1, Stk25, Sox2, Pitpnc1, Trim24,
Bdkrb2, Cbx3, B4galt1, Pofut2, Tlr1, Rhoa, Arhgap26, Gpr142, Spry4, Ovol1, Dhx37, Chst3, Fzd8, Slc7a7, Gdap1l1, Mark3, Thoc7, Nkx6-2, Map4k3, Ptpn14, Tcf7l1, Cish, Thumpd3, Yars2, Gpt2,
Tbc1d9, Ninj2, Tle3, Rif1, Asns, Fam169a, Limch1, Bhlhe40, Btg1, Grik3, Nr4a1, Sema3d, Frmd8, Spred3, Polr1d, Tnf, Ppm1a, Syngr1
